microRNA set: PRPF8
Species: Homo sapiens
Database: miEAA, NPInter mature

microRNAs (54):
hsa-miR-10b-3p, hsa-miR-1234-3p, hsa-miR-125a-3p, hsa-miR-126-3p, hsa-miR-1283, hsa-miR-1284, hsa-miR-1324, hsa-miR-138-2-3p, hsa-miR-140-3p, hsa-miR-141-3p, hsa-miR-16-1-3p, hsa-miR-182-3p, hsa-miR-184, hsa-miR-185-3p, hsa-miR-186-3p, hsa-miR-193b-3p, hsa-miR-200a-5p, hsa-miR-204-3p, hsa-miR-208b-3p, hsa-miR-211-3p, hsa-miR-219a-5p, hsa-miR-25-3p, hsa-miR-27b-3p, hsa-miR-300, hsa-miR-3127-5p,
hsa-miR-3145-3p, hsa-miR-3153, hsa-miR-3163, hsa-miR-3184-5p, hsa-miR-32-3p, hsa-miR-324-3p, hsa-miR-361-3p, hsa-miR-374a-3p, hsa-miR-381-3p, hsa-miR-423-3p, hsa-miR-425-5p, hsa-miR-4282, hsa-miR-489-3p, hsa-miR-491-3p, hsa-miR-505-3p, hsa-miR-513a-3p, hsa-miR-520d-3p, hsa-miR-524-3p, hsa-miR-532-3p, hsa-miR-561-3p, hsa-miR-583, hsa-miR-590-3p, hsa-miR-615-3p, hsa-miR-656-3p, hsa-miR-6835-3p,
hsa-miR-877-3p, hsa-miR-920, hsa-miR-93-3p, hsa-miR-944
